decreased somite size
Mus musculus (genes given as human orthologs), Harmonizome dataset MPO Gene-Phenotype Associations

reduced size of mesodermal clusters that are arranged segmentally along the anterior posterior axis of an embryo (Mammalian Phenotype Ontology, MP_0011732)

Link: http://www.informatics.jax.org/searches/Phat.cgi?id=MP:0011732
Set type: phenotype
Association: gene-phenotype associations from phenotyping studies of knockout mice
Measurement: association by various assays depending on phenotype

Genes (25):
HAND2, NCKAP1, APH1A, FOXO1, HIRA, ALDH1A2, HUWE1, LRP6, STK11, SSBP3, MESP1, SHH, OPA1, MED12, FOXA2, MSGN1, FGFR1, NOG, PRKAR1A, VCL, RDH10, WNT5A, AIFM1, ZEB2, FURIN
